GO term: ventricular system development
Species: Homo sapiens
Database: Gene Ontology annotations
Description: The process whose specific outcome is the progression of the brain ventricular system over time, from its formation to the mature structure. The brain ventricular system consists of four communicating cavities within the brain that are continuous with the central canal of the spinal cord. These cavities include two lateral ventricles, the third ventricle and the fourth ventricle. Cerebrospinal fluid fills the ventricles and is produced by the choroid plexus.
Identifier: GO:0021591
Parent terms: is a system development; is a animal gross anatomical part developmental process; part of brain development
Child terms with annotated genes: fourth ventricle development (1); lateral ventricle development (6); third ventricle development (3)
Aspect: biological process
Evidence codes: IEA electronic annotation; IMP mutant phenotype; ISS sequence or structural similarity

Genes annotated directly (2):
- CENPF (centromere protein F): involved in, IMP PMID:25564561
- RAPGEF2 (Rap guanine nucleotide exchange factor 2): involved in, ISS; IEA

Further genes annotated to more specific terms (7):
- AQP1 (aquaporin 1 (Colton blood group))
- ATP1B2 (ATPase Na+/K+ transporting subunit beta 2)
- CDK6 (cyclin dependent kinase 6)
- NUMB (NUMB endocytic adaptor protein)
- C12orf57 (chromosome 12 open reading frame 57)
- NUMBL (NUMB like endocytic adaptor protein)
- KDM2B (lysine demethylase 2B)
